# spinocerebellar ataxia 10

Organism: Rattus norvegicus
Source: Rat Genome Database disease ontology annotations
Evidence codes: ISO sequence orthology

An autosomal dominant cerebellar ataxia that is characterized by gait ataxia, upper-limb ataxia, dysarthria and dysphagia, has material basis in mutation in the ATXN10 gene.

Genes annotated directly (1):
- Atxn10 (ataxin 10): ISO from CTD; ISO from OMIM; ISO from ClinVar PMID:25741868

Identifier: DOID:0050960
Synonyms: ATXN10-RELATED DISORDER; SCA10; spinocerebellar ataxia type 10
Parent terms: is a autosomal dominant cerebellar ataxia
